Set: xenobiotics
Species: Homo sapiens
Database: Harmonizome dataset GeneRIF Biological Term Annotations
Set type: biological term
Association: gene-biological term associations from literature-supported statements describing functions of genes
Measurement: association by literature curation

Genes (23):
NAT2 RALBP1 CYP3A4 CYP2E1 FTH1 NFE2L2 NR1H3 DHRS2 ABCG2 PPARA ABCC2 SLCO1B1 CTNNB1 AHR DHRS4 CYP2J2 NR1I2 GSTM1 DHRS7 SLC22A6 GSTP1 CYP24A1 CYP1A1
